activation of protein kinase C activity
Sus scrofa, Gene Ontology annotations

Any process that initiates the activity of the inactive enzyme protein kinase C.

Identifier: GO:1990051
Synonyms: PKC activation; protein kinase C activation
Parent terms: is a activation of protein kinase activity
Aspect: biological process
Evidence codes: ISS sequence or structural similarity

Genes annotated directly (1):
- LEP (leptin): involved in, ISS
